terminal bouton
Drosophila melanogaster, Gene Ontology annotations

Terminal inflated portion of the axon, containing the specialized apparatus necessary to release neurotransmitters. The axon terminus is considered to be the whole region of thickening and the terminal bouton is a specialized region of it.

Identifier: GO:0043195
Synonyms: bouton; presynaptic bouton; synaptic bouton; terminal button
Parent terms: is a presynapse; part of axon terminus
Child terms with annotated genes: type I terminal bouton (29); type II terminal bouton (2); type III terminal bouton (1); S bouton (1); synaptic vesicle, readily releasable pool (1)
Aspect: cellular component
Evidence codes: IBA biological aspect of ancestor; IDA direct assay; IMP mutant phenotype

Genes annotated directly (47):
- sky (skywalker): located in, IDA PMID:21458671
- Synj (Synaptojanin): located in, IDA PMID:14622578
- CCKLR-17D1 (Cholecystokinin-like receptor at 17D1): colocalizes with, IDA PMID:22331845
- SH3PX1 (SH3 and PX domain containing 1): located in, IDA PMID:26567222
- unc-13 (unc-13): is active in, IBA | located in, IDA PMID:12532395
- Syt1 (Synaptotagmin 1): located in, IDA PMID:15263020; IDA PMID:8913751
- Syn (Synapsin): located in, IDA PMID:25100589; IDA PMID:8627354
- Syx1A (Syntaxin 1A): located in, IDA PMID:21316453
- Ank2 (Ankyrin 2): located in, IDA PMID:18439405
- spartin (spartin): located in, IDA PMID:23439121
- comt (comatose): located in, IDA PMID:21316453
- mir-274 (mir-274 stem loop): is active in, IDA PMID:31666321
- dlg1 (discs large 1): located in, IDA PMID:11937021
- Exo70 (Exocyst 70): located in, IDA PMID:30209205
- cpx (complexin): is active in, IBA | located in, IDA PMID:20678575; IDA PMID:23159779
- cup (cup): located in, IDA PMID:26102195
- ChAT (Choline acetyltransferase): located in, IDA PMID:11920702; IDA PMID:16408306
- mtg (mind the gap): located in, IDA PMID:17901219
- par-6 (par-6): located in, IDA PMID:23583177
- VAChT (Vesicular acetylcholine transporter): is active in, IBA | located in, IDA PMID:11920702; IDA PMID:16408306
- spas (spastin): located in, IDA PMID:15242610
- Mob4 (MOB kinase activator 4): located in, IDA PMID:20392941
- Eaat1 (Excitatory amino acid transporter 1): located in, IDA PMID:16838372
- Rab5 (Rab5): located in, IDA PMID:12743108
- Vps35 (Vacuolar protein sorting 35): located in, IDA PMID:28482024
- fusl (fuseless): located in, IDA PMID:18385325
- Rop (Ras opposite): located in, IDA PMID:7917291
- Mical (Molecule interacting with CasL): located in, IDA PMID:17350233
- wg (wingless): located in, IDA PMID:24046358
- Nrx-1 (Neurexin 1): located in, IDA PMID:29079805
- Scamp (scamp): located in, IDA PMID:19144841
- gukh (GUK-holder): located in, IDA PMID:11937021
- MICAL-like (MICAL-like): is active in, IMP PMID:27770767
- Prosap (prosap): located in, IDA PMID:29074576
- Efhc1.1 (EF-hand domain containing 1.1): located in, IDA PMID:21835885
- nSyb (neuronal Synaptobrevin): located in, IDA PMID:20807433
- Rab3-GEF (Rab3 GDP-GTP exchange factor): located in, IDA PMID:27022630
- jeb (jelly belly): is active in, IBA | located in, IDA PMID:24046358
- Csp (Cysteine string protein): located in, IDA PMID:20807433
- Burs (Bursicon): located in, IDA PMID:20807433
- Lrrk (Leucine-rich repeat kinase): located in, IDA PMID:28482024
- mnb (minibrain): located in, IDA PMID:24977345
- Snap25 (Synaptosomal-associated protein 25kDa): located in, IDA PMID:21316453
- alphaSnap (alpha Soluble NSF attachment protein): located in, IDA PMID:21316453
- Grip (Glutamate receptor interacting protein): located in, IDA PMID:16682643
- Magi (magi): located in, IDA PMID:23583177
- Rab11 (Rab11): located in, IDA PMID:17079274

Genes annotated directly: is active in, IBA (4):
prt g Vmat Cbp53E

Further genes annotated to more specific terms (23):
dl, DCTN1-p150, kek6, Atg8a, Arl8, par-1, Past1, Rab2, Fas2, Synd, Abp1, CASK, Pldn, stau, Fak, cact, pum, Alk, metro, brp, ena, ric8a, EndoA
